Organism: Homo sapiens
Source: CellMarker 2.0
Tissue: Liver
Condition: normal

Marker genes (11):
- CD14 (CD14 molecule): experiment (PMID 16310277)
- CD1C (CD1c molecule): experiment (PMID 33101269)
- CD68 (CD68 molecule): experiment (PMID 11798177)
- CD80 (CD80 molecule): experiment (PMID 11929763)
- CD83 (CD83 molecule): experiment (PMID 11929763)
- CLEC4C (C-type lectin domain family 4 member C): reported as CD303; experiment (PMID 33101269)
- HLA-DR: experiment (PMID 27781378)
- IL3RA (interleukin 3 receptor subunit alpha): reported as CD123; experiment (PMID 16310277)
- ITGAX (integrin subunit alpha X): experiment (PMID 11929763, 16310277, 27781378); review (PMID 31803196)
- MHCII: review (PMID 31803196)
- THBD (thrombomodulin): reported as CD141; experiment (PMID 33101269)

Cell type: Dendritic cell, Liver
Cell Ontology: CL:0000451
Papers: Identification and immunocytochemical analysis of DCNP1, a dendritic cell-associated nuclear protein. Biochemical and biophysical research communications 2002 (PMID 11798177) | Intrathymic and extrathymic development of human plasmacytoid dendritic cell precursors in vivo. Blood 2002 (PMID 11929763) | Hepatic environment elicits monocyte differentiation into a dendritic cell subset directing Th2 response. Journal of hepatology 2005 (PMID 16310277) | Mass cytometry reveals a distinct immunoprofile of operational tolerance in pediatric liver transplantation. Pediatric transplantation 2016 (PMID 27781378) | Understanding the Heterogeneity of Resident Liver Macrophages. Frontiers in immunology 2019 (PMID 31803196) | Human Liver Macrophage Subsets Defined by CD32. Frontiers in immunology 2020 (PMID 33101269)
